# NCI-H226

Organism: Homo sapiens
Source: Harmonizome dataset Sanger Dependency Map Cancer Cell Line Proteomics
Set type: cell line
Association: gene-cell line associations by differential expression of genes across cell lines
Measurement: protein expression by mass spectrometry

Higher abundance (100):
AASS, ADGRG6, ADPGK, ANO6, ARL8A, ARL8B, BAZ1A, BLOC1S2, BSG, C2CD2, CANX, CARS2, CCSER2, CD151, CD63, CDC50A, CLN5, COL12A1, CS, CYB5R1, DAGLB, DPYD, ERGIC1, FADS1, FAF2,
FDXR, FKBP11, FTH1, GHITM, GNS, GOLM1, HACD3, HEBP1, HEXA, HFE, IDH3G, IGF2R, IGHVII-60-1, IKBIP, KRT16, LACTB, LAMP1, LIPA, LOC100421265, LOC105374608, LOC105378547, LONP1, LRP8, M6PR, MT-CO2,
NDUFA10, NDUFA9, NDUFB3, NDUFB9, NDUFS2, NDUFS5, NDUFV1, NPC1, NPC2, OGDH, PARVB, PDHA1, PDHB, PI4K2A, PLBD2, PLOD2, PLXDC2, PPIB, PRDX5, PSAP, PTCD3, PTDSS2, PTPMT1, PTPN1, RAB21,
RAB32, RAB5B, RABGAP1L, SCAMP2, SDCBP, SEC62, SEMA3C, SLC35F6, SOD2, SPCS3, SQSTM1, STARD9, TCN1, TEX264, TMCO1, TMED2, TMEM106B, TMEM109, TMEM43, TMTC3, TSFM, TSPAN3, UGGT1, UPP1, VPS13A

Lower abundance (96):
AKAP8L, ANKRD30B, ARMC1, C11orf58, CALCOCO1, CCDC121, CCDC71, CFAP20, CHTOP, CWC15, DCAF7, DECR1, DFFA, DIDO1, DNAH5, DOHH, EDC4, ENY2, EXOSC10, EXOSC6, FIP1L1, FKBP8, HCFC1, HNRNPUL1, IKBKG,
IRAK2, ITCH, ITGAL, KHDRBS1, KIF4A, KPNA6, LANCL1, LARP4B, LRBA, LRRC57, LRRFIP2, LZIC, MAD2L2, MAP2K4, MED19, METTL1, MORC2, NACC1, NIF3L1, NNT, NUP54, NVL, PEF1, PLD2, PMVK,
POLR1D, POLR1E, POLR2B, POLR3A, PPIL3, PPP1R8, PTPRN2, RAB33B, RBM22, RBM25, RNF214, RPL38, RPS19P3, RSBN1L, RUNX3, RWDD1, SAP130, SCAF4, SCAF8, SDE2, SETD3, SLC20A1, SON, SREK1, SRRM2,
STARD7, STAU2, STK38, SUZ12, SYAP1, TATDN1, THBS2, THUMPD1, TOX4, TPX2, TSLIG2, UBL5, UBXN7, VAMP5, WBP11, WDR26, WIPF2, ZC3H11A, ZC3H18, ZCCHC9, ZNF787

Link: https://cellmodelpassports.sanger.ac.uk/passports/SIDM00139
